Phenotype: Periventricular laminar heterotopia
Species: Homo sapiens
Database: Human Phenotype Ontology gene annotations
Description: A large mass of heterotopia in a laminar configuration along the ventricular walls. Usually bilateral.
Identifier: HP:0032389
Parent terms: is a Periventricular heterotopia

Genes with this phenotype in their diseases (1):
- TUBA1A (tubulin alpha 1a): lissencephaly due to TUBA1A mutation (OMIM:611603, 1/8)
